Compound: tinidazole
Species: Homo sapiens
Database: DSigDB
Evidence: approved drug, PubChem bioassay activity

Targets (3):
- ESR1 (estrogen receptor 1): Potency 2.2664 uM; Potency 10.1984 uM; Ratio Potency (uM) 10.1984 uM
- MAP4K2 (mitogen-activated protein kinase kinase kinase kinase 2)
- TRHR (thyrotropin releasing hormone receptor)
